GO term: histone H3K4 deacetylase activity, NAD-dependent
Species: Schizosaccharomyces pombe
Database: Gene Ontology annotations
Description: Catalysis of the reaction: histone H3 N6-acetyl-L-lysine (position 14) + NAD+ + H2O = histone H3 L-lysine (position 14) + 2''-O-acetyl-ADP-D-ribose + nicotinamide. This reaction transfers an acetyl group attached to a lysine residue in H3K4 to NAD, producing nicotinamide.
Identifier: GO:0141222
Parent terms: is a histone deacetylase activity, NAD-dependent; is a histone H3K deacetylase activity
Aspect: molecular function
Evidence codes: EXP inferred from experiment; IDA direct assay

Genes annotated directly (1):
- sir2 (histone deacetylase, Sirtuin family, NAD-dependent Sir2): enables, EXP PMID:20299449; IDA PMID:23771057
